Organism: Saccharomyces cerevisiae
Source: YeastEnrichr library GO Biological Process 2018
Set type: genes annotated to a Gene Ontology biological process

Genes (32):
- PDX1 (Pdx1p)
- PDA1 (pyruvate dehydrogenase (acetyl-transferring) subunit E1 alpha)
- TDH1 (glyceraldehyde-3-phosphate dehydrogenase (phosphorylating) TDH1)
- TDH2 (glyceraldehyde-3-phosphate dehydrogenase (phosphorylating) TDH2)
- PFK1 (6-phosphofructokinase subunit alpha)
- GLK1 (glucokinase)
- ARO10 (phenylpyruvate decarboxylase ARO10)
- GPM1 (phosphoglycerate mutase GPM1)
- ENO2 (phosphopyruvate hydratase ENO2)
- MAE1 (malate dehydrogenase (oxaloacetate-decarboxylating))
- LAT1 (dihydrolipoyllysine-residue acetyltransferase)
- HXK1 (hexokinase 1)
- ENO1 (phosphopyruvate hydratase ENO1)
- NGK1 (hexokinase)
- PFK2 (6-phosphofructokinase subunit beta)
- CDC19 (pyruvate kinase CDC19)
- PDC6 (indolepyruvate decarboxylase 6)
- IRC7 (cysteine-S-conjugate beta-lyase IRC7)
- PDC1 (indolepyruvate decarboxylase 1)
- TPI1 (triose-phosphate isomerase TPI1)
- TDH3 (glyceraldehyde-3-phosphate dehydrogenase (phosphorylating) TDH3)
- THI3 (branched-chain-2-oxoacid decarboxylase THI3)
- EMI2 (putative glucokinase)
- FBA1 (fructose-bisphosphate aldolase FBA1)
- PYK2 (pyruvate kinase PYK2)
- ALD4 (aldehyde dehydrogenase (NADP(+)) ALD4)
- HXK2 (hexokinase 2)
- PDC5 (indolepyruvate decarboxylase 5)
- PGI1 (glucose-6-phosphate isomerase)
- PDB1 (pyruvate dehydrogenase (acetyl-transferring) subunit E1 beta)
- PGK1 (phosphoglycerate kinase)
- LPD1 (dihydrolipoyl dehydrogenase)

Gene list: pyruvate metabolic process (GO:0006090)
